GO term: adenylate cyclase inhibiting G protein-coupled glutamate receptor activity
Species: Mus musculus
Database: Gene Ontology annotations
Description: Combining with glutamate and transmitting the signal across the membrane by activating the alpha-subunit of an associated heterotrimeric G-protein complex to inhibit downstream adenylate cyclase activity.
Identifier: GO:0001640
Synonyms: adenylyl cyclase inhibiting metabotropic glutamate receptor activity
Parent terms: is a G protein-coupled glutamate receptor activity
Child terms with annotated genes: group II metabotropic glutamate receptor activity (2); group III metabotropic glutamate receptor activity (4)
Aspect: molecular function
Evidence codes: IBA biological aspect of ancestor; IEA electronic annotation; ISO sequence orthology

Genes annotated directly (6):
- Grm5 (glutamate receptor, metabotropic 5): enables, IBA
- Grik3 (glutamate receptor, ionotropic, kainate 3): enables, IEA; ISO
- Grm7 (glutamate receptor, metabotropic 7): enables, ISO
- Grm6 (glutamate receptor, metabotropic 6): enables, IBA; ISO; IEA
- Grm4 (glutamate receptor, metabotropic 4): enables, IBA
- Grm1 (glutamate receptor, metabotropic 1): enables, IBA

Further genes annotated to more specific terms (3):
Grm2, Grm3, Grm8
